# hair follicle

Organism: Mus musculus
Source: TISSUES (Jensen lab), knowledge channel; confidence from 1 to 5
Aspect: BrendaTissueOBO

The tubular epithelial sheath that surrounds the lower part of the hair shaft and encloses at the bottom a vascular papilla supplying the growing basal part of the hair with nourishment.

Genes annotated directly (1):
- Ccdc80 (coiled-coil domain containing 80): confidence 4, UniProtKB-RC

Identifier: BTO:0000554
Parent terms: is a epidermal cell
